Organism: Xenopus laevis
Source: Gene Ontology annotations
Aspect: biological process
Evidence codes: IEA electronic annotation; ISS sequence or structural similarity

Genes annotated directly (1):
- tbrg4.L (transforming growth factor beta regulator 4 L homeolog): acts upstream of or within, ISS

Genes annotated directly: acts upstream of or within, IEA (5):
- dcp2.S
- mtrex.L (Mtr4 exosome RNA helicase L homeolog)
- mtrex.S (Mtr4 exosome RNA helicase S homeolog)
- pnrc2.L (proline rich nuclear receptor coactivator 2 L homeolog)
- pnrc2.S (proline rich nuclear receptor coactivator 2 S homeolog)

Further genes annotated to more specific terms (258):
sf3a1.L, lsm3.S, upf3b.L, prpf38b.S, u2af2.L, ern1.L, dbr1.S, snrnp70.L, pan3.L, snd1.S, ilf3.L, syf2.S, nudt16.L, luc7l3.L, ern2.L, rbm8a.L, cpsf3.S, paxbp1.L, lsm6.L, luc7l2.S, u2af2.S, zrsr2.L, phf5a.S, upf2.L, scnm1.L,
dbr1.L, rbm5.S, wtap.S, dxo.L, sf3b6.S, ilf3.S, snd1.L, rbm22.S, rbm23.L, sf3b1.S, dis3l2.L, txnl4b.S, prpf38b.L, cpsf6.S, khdc4.L, dhx9.L, snrpa1.L, wbp4.L, sf1.S, ncbp2.L, qki.L, prpf8.S, rbm39.L, prp4k.L, prp4k.S,
casc3.S, upf2.S, lsm8.S, zmat2.L, snrpc.S, strap.L, cdc40.L, ddx42.L, rsrc1.S, pelo.L, gpatch1.L, snrpe.L, mettl16.L, patl2.L, ddx46.L, wdr33.L, prpf40a.S, u2af1.S, cmtr1.S, thoc7.S, luc7l.L, ssu72.L, isy1.L, pabpn1.L, lsm2.L,
cmtr1.L, dhx38.S, snw1.L, wdr33.S, edc3.S, xrn2.L, smn1.L, plrg1.S, sf3b4.S, dhx16.S, prpf40b.L, lsm3.L, paxbp1.S, cdc5l.S, pan3.S, cstf3.S, smu1.S, hnrnpl.S, srsf10.S, ppie.L, casc3.L, hnrnpc.L, parn.S, rbm5.L, snrpg.L,
bicc1.S, zfp36l2.L, snrpd3.L, rnmt.L, wtap.L, prpf6.S, yju2b.L, u2af1.L, upf3b.S, hnrnpll.L, ythdc1.L, cpsf3.L, slu7.L, sf3b1.L, crnkl1.S, sart1.S, snu13.L, cmtr2.L, snrpd3.S, rbmx2.L, plrg1.L, upf1.L, snrnp200.S, cpsf4.L, sf3a3.S,
dcp1b.L, gemin4.L, smg1.S, yju2.L, ptbp3.S, smn1.S, gcfc2.S, rsrc1.L, dcp1b.S, prpf31.L, prpf19.L, bcas2.L, smg9.S, smg8.S, pym1.L, ddx23.L, prpf6.L, gemin8.S, pabpn1.S, ern2.S, patl1.L, clns1a.S, gpkow.S, cnot9.L, cpsf2.L,
nhp2.S, rngtt.S, dcps.L, sf3b4.L, nudt21.L, usp39.S, zcchc8.L, lsm4.S, znf143.S, lsm1.L, dcp2.L, cdc40.S, luc7l3.S, usp39.L, snu13.S, prmt9.L, xab2.L, ddx41.L, rbm8a.S, luc7l.S, nhp2.L, rbbp6.L, xrn1.L, ago4.L, edc4.S,
htatsf1.S, gemin6.S, cstf2.L, dis3l2.S, snrpd2.L, cwc15.L, mettl14.L, thoc2.S, upf3a.L, gemin2.S, zfp36l2.S, hnrnpll.S, cbll1.S, sde2.S, prpf40b.S, smg8.L, dhx38.L, rc3h1.L, txnl4a.S, lsm8.L, parn.L, snrnp25.S, cfap410.S, dcp1a.L, edc3.L,
lsm7.S, edc4.L, cpsf4l.S, gemin6.L, prmt7.L, sf3b6.L, snw1.S, zcrb1.L, smu1.L, ern1.S, thoc2.L, cpsf2.S, skic8.L, prpf38a.S, rbm17.L, dcp1a.S, upf1.S, cwc15.S, aqr.L, lsm4.L, ptbp1.S, tdrd3.S, cstf1.L, snrpe.S, clns1a.L,
zmat2.S, sf3a1.S, cstf1.S, qki.S, lsm1.S, xrn1.S, prpf3.S, pnpt1.S, clp1.L, snrpd1.S, alkbh5.L, prpf31.S, snrpa1.S, cwc22.S, snrpg.S, smndc1.S, prpf40a.L, XB5939409.L, dis3.L, tent2.S, gemin8.L, hnrnpl.L, cdc5l.L, bicc1.L, smg6.L,
ptbp3.L, sf3b5.S, pcf11.S, snrpf.S, ptbp1.L, tfip11.L, ddx23.S, wbp4.S

GO term: mRNA metabolic process
The chemical reactions and pathways involving mRNA, messenger RNA, which is responsible for carrying the coded genetic 'message', transcribed from DNA, to sites of protein assembly at the ribosomes.
Identifier: GO:0016071
Synonyms: mRNA metabolism
Parent terms: is a RNA metabolic process
Child terms with annotated genes: mRNA processing (209); mRNA catabolic process (58); histone mRNA metabolic process (4); mRNA transcription (1); mRNA modification (4); mRNA methylguanosine-cap decapping (13)
